Organism: Homo sapiens
Source: Human Phenotype Ontology gene annotations

Genes with this phenotype in their diseases (17):
- SDHA (succinate dehydrogenase complex flavoprotein subunit A): Hereditary pheochromocytoma-paraganglioma (ORPHA:29072, frequent)
- SDHB (succinate dehydrogenase complex iron sulfur subunit B): Hereditary pheochromocytoma-paraganglioma (ORPHA:29072, frequent); Sporadic pheochromocytoma/secreting paraganglioma (ORPHA:276621, frequent)
- SDHC (succinate dehydrogenase complex subunit C): Hereditary pheochromocytoma-paraganglioma (ORPHA:29072, frequent)
- NF1 (neurofibromin 1): Hereditary pheochromocytoma-paraganglioma (ORPHA:29072, frequent)
- KIF1B (kinesin family member 1B): Hereditary pheochromocytoma-paraganglioma (ORPHA:29072, frequent)
- EPAS1 (endothelial PAS domain protein 1): Sporadic pheochromocytoma/secreting paraganglioma (ORPHA:276621, frequent)
- MDH2 (malate dehydrogenase 2): Hereditary pheochromocytoma-paraganglioma (ORPHA:29072, frequent)
- RET (ret proto-oncogene): multiple endocrine neoplasia type 2B (OMIM:162300); Hereditary pheochromocytoma-paraganglioma (ORPHA:29072, frequent); Sporadic pheochromocytoma/secreting paraganglioma (ORPHA:276621, frequent); 1 more
- MAX (MYC associated transcriptional regulator X): Hereditary pheochromocytoma-paraganglioma (ORPHA:29072, frequent)
- DLST (dihydrolipoamide S-succinyltransferase): Hereditary pheochromocytoma-paraganglioma (ORPHA:29072, frequent)
- SDHAF2 (succinate dehydrogenase complex assembly factor 2): Hereditary pheochromocytoma-paraganglioma (ORPHA:29072, frequent)
- FH (fumarate hydratase): Hereditary pheochromocytoma-paraganglioma (ORPHA:29072, frequent)
- TMEM127 (transmembrane protein 127): Hereditary pheochromocytoma-paraganglioma (ORPHA:29072, frequent)
- VHL (von Hippel-Lindau tumor suppressor): Hereditary pheochromocytoma-paraganglioma (ORPHA:29072, frequent); Sporadic pheochromocytoma/secreting paraganglioma (ORPHA:276621, frequent)
- SLC25A11 (solute carrier family 25 member 11): Hereditary pheochromocytoma-paraganglioma (ORPHA:29072, frequent)
- SDHD (succinate dehydrogenase complex subunit D): Hereditary pheochromocytoma-paraganglioma (ORPHA:29072, frequent); Sporadic pheochromocytoma/secreting paraganglioma (ORPHA:276621, frequent)
- DNMT3A (DNA methyltransferase 3 alpha): Sporadic pheochromocytoma/secreting paraganglioma (ORPHA:276621, frequent)

Phenotype: Elevated urinary epinephrine level
The concentration of epinephrine in the urine, normalized for urine concentration, is above the upper limit of normal.
Identifier: HP:0003639
Synonyms: Increased urinary epinephrine
Parent terms: is a Elevated urinary catecholamine level
